Phenotype: chemical compound accumulation: increased (heme)
Species: Saccharomyces cerevisiae S288C
Database: Saccharomyces Genome Database phenotype annotations
Parent terms: is a chemical compound accumulation: increased

Genes whose perturbation gives this phenotype (2):
- HMX1 (Hmx1p): null, classical genetics PMID:12840010
- AAC3 (ADP/ATP carrier protein AAC3): null, classical genetics PMID:28404662
